# PIP(18:2(9Z,12Z)/18:1(11Z))

Organism: Homo sapiens
Source: Harmonizome dataset HMDB Metabolites of Enzymes
Set type: metabolite
Association: protein-metabolite associations by manual literature curation
Measurement: association by literature curation

Genes (80):
- PIK3CB (phosphatidylinositol-4,5-bisphosphate 3-kinase catalytic subunit beta)
- PTDSS1 (phosphatidylserine synthase 1)
- PLCB4 (phospholipase C beta 4)
- CAVIN2 (caveolae associated protein 2)
- PLCXD3 (phosphatidylinositol specific phospholipase C X domain containing 3)
- PTEN (phosphatase and tensin homolog)
- ATP8B2 (ATPase phospholipid transporting 8B2)
- ATP8A1 (ATPase phospholipid transporting 8A1)
- PITPNB (phosphatidylinositol transfer protein beta)
- PLCH1 (phospholipase C eta 1)
- PIGT (phosphatidylinositol glycan anchor biosynthesis class T)
- PLSCR5 (phospholipid scramblase family member 5)
- PITPNM1 (phosphatidylinositol transfer protein membrane associated 1)
- PITPNA (phosphatidylinositol transfer protein alpha)
- PIK3C3 (phosphatidylinositol 3-kinase catalytic subunit type 3)
- PTDSS2 (phosphatidylserine synthase 2)
- PLCB1 (phospholipase C beta 1)
- ASAP1 (ArfGAP with SH3 domain, ankyrin repeat and PH domain 1)
- PLEKHA8 (pleckstrin homology domain containing A8)
- ATP10D (ATPase phospholipid transporting 10D (putative))
- PIP4P1 (phosphatidylinositol-4,5-bisphosphate 4-phosphatase 1)
- ATP8B4 (ATPase phospholipid transporting 8B4 (putative))
- PIGL (phosphatidylinositol glycan anchor biosynthesis class L)
- PIK3CG (phosphatidylinositol-4,5-bisphosphate 3-kinase catalytic subunit gamma)
- PLCXD1 (phosphatidylinositol specific phospholipase C X domain containing 1)
- ATP11C (ATPase phospholipid transporting 11C (ATP11C blood group))
- PITPNC1 (phosphatidylinositol transfer protein cytoplasmic 1)
- PLSCR4 (phospholipid scramblase 4)
- PIGH (phosphatidylinositol glycan anchor biosynthesis class H)
- PIGF (phosphatidylinositol glycan anchor biosynthesis class F)
- PIGQ (phosphatidylinositol glycan anchor biosynthesis class Q)
- PIGG (phosphatidylinositol glycan anchor biosynthesis class G (EMM blood group))
- PIGZ (phosphatidylinositol glycan anchor biosynthesis class Z (Gwada blood group))
- PIGA (phosphatidylinositol glycan anchor biosynthesis class A)
- PLCG1 (phospholipase C gamma 1)
- PLCB3 (phospholipase C beta 3)
- PIGX (phosphatidylinositol glycan anchor biosynthesis class X)
- TPTE2 (transmembrane phosphoinositide 3-phosphatase and tensin homolog 2)
- PIK3CD (phosphatidylinositol-4,5-bisphosphate 3-kinase catalytic subunit delta)
- PIGW (phosphatidylinositol glycan anchor biosynthesis class W)
- PLCD4 (phospholipase C delta 4)
- PLSCR1 (phospholipid scramblase 1)
- PIGU (phosphatidylinositol glycan anchor biosynthesis class U)
- PIGN (phosphatidylinositol glycan anchor biosynthesis class N)
- PLTP (phospholipid transfer protein)
- PIGM (phosphatidylinositol glycan anchor biosynthesis class M)
- INPP5D (inositol polyphosphate-5-phosphatase D)
- ATP10A (ATPase phospholipid transporting 10A (putative))
- PLSCR2 (phospholipid scramblase 2)
- ACAP1 (ArfGAP with coiled-coil, ankyrin repeat and PH domains 1)
- PLCZ1 (phospholipase C zeta 1)
- ATP9A (ATPase phospholipid transporting 9A)
- PREX1 (phosphatidylinositol-3,4,5-trisphosphate dependent Rac exchange factor 1)
- PIGC (phosphatidylinositol glycan anchor biosynthesis class C)
- ATP11A (ATPase phospholipid transporting 11A)
- PLSCR3 (phospholipid scramblase 3)
- PIGS (phosphatidylinositol glycan anchor biosynthesis class S)
- PIK3CA (phosphatidylinositol-4,5-bisphosphate 3-kinase catalytic subunit alpha)
- PITPNM3 (PITPNM family member 3)
- ATP8B3 (ATPase phospholipid transporting 8B3)
- PIGV (phosphatidylinositol glycan anchor biosynthesis class V)
- ATP8A2 (ATPase phospholipid transporting 8A2)
- PLCB2 (phospholipase C beta 2)
- PLCG2 (phospholipase C gamma 2)
- PISD (phosphatidylserine decarboxylase)
- PIGY (phosphatidylinositol glycan anchor biosynthesis class Y)
- PIGO (phosphatidylinositol glycan anchor biosynthesis class O)
- PLA1A (phospholipase A1 member A)
- PLCE1 (phospholipase C epsilon 1)
- PLCD3 (phospholipase C delta 3)
- INPPL1 (inositol polyphosphate phosphatase like 1)
- ATP11B (ATPase phospholipid transporting 11B (putative))
- ATP8B1 (ATPase phospholipid transporting 8B1)
- PLCD1 (phospholipase C delta 1)
- PITPNM2 (phosphatidylinositol transfer protein membrane associated 2)
- PLCXD2 (phosphatidylinositol specific phospholipase C X domain containing 2)
- PLCH2 (phospholipase C eta 2)
- ATP10B (ATPase phospholipid transporting 10B (putative))
- PIGB (phosphatidylinositol glycan anchor biosynthesis class B)
- PIP4P2 (phosphatidylinositol-4,5-bisphosphate 4-phosphatase 2)

Link: http://www.hmdb.ca/metabolites/HMDB09985
